Gene set: DT-40_cell
Species: Homo sapiens
Database: Enrichr library Jensen TISSUES
Set type: genes or proteins expressed in a tissue or cell type
Resource: http://tissues.jensenlab.org/

Genes (38):
AICDA, ATRX, BRIP1, BTK, CENPA, CENPC, CENPH, CENPI, CENPO, CENPT, CENPU, DFFA, DIS3, DIS3L, FANCD2, IKZF3, ITGB3BP, KAT2A, KAT2B, KHDRBS1, NSMCE2, PCIF1, PIGO, RAD18, RAD51,
RAD51B, RBBP8, REV1, REV3L, RFTN1, SLC41A2, SMC5, SMC6, SSU72, TOPBP1, UBE2T, WDR48, XRCC6
